# KCMF1

Organism: Homo sapiens
Source: miEAA, miRTarBase mature

microRNAs (19):
- hsa-miR-122-5p
- hsa-miR-1281
- hsa-miR-1304-3p
- hsa-miR-1307-3p
- hsa-miR-143-5p
- hsa-miR-210-3p
- hsa-miR-3135b
- hsa-miR-4284
- hsa-miR-4485-5p
- hsa-miR-4638-5p
- hsa-miR-4772-3p
- hsa-miR-504-3p
- hsa-miR-5693
- hsa-miR-5698
- hsa-miR-6499-3p
- hsa-miR-6722-5p
- hsa-miR-6741-3p
- hsa-miR-6778-3p
- hsa-miR-6890-3p
